# Vitamin B6 metabolism

Organism: Homo sapiens
Source: INOH, ConsensusPathDB

Genes (4):
AOX1, PDXK, PNPO, PSAT1
